microRNA set: PTEN
Species: Homo sapiens
Database: miEAA, NPInter mature

microRNAs (100):
hsa-miR-30e-3p hsa-miR-30a-3p hsa-miR-3173-3p hsa-miR-548h-5p hsa-miR-519b-3p hsa-miR-19b-1-5p hsa-miR-92a-1-5p hsa-miR-4282 hsa-miR-525-3p hsa-miR-33a-3p hsa-miR-296-3p hsa-miR-30d-3p hsa-miR-3180-3p hsa-miR-548d-3p hsa-miR-200b-3p hsa-miR-23c hsa-miR-4465 hsa-miR-3169 hsa-miR-367-3p hsa-miR-520a-3p hsa-miR-1184 hsa-miR-144-3p hsa-miR-1193 hsa-miR-515-3p hsa-miR-3117-3p
hsa-miR-429 hsa-miR-517-5p hsa-miR-561-3p hsa-miR-185-3p hsa-miR-337-3p hsa-miR-548a-5p hsa-miR-216a-3p hsa-miR-519c-3p hsa-miR-580-3p hsa-miR-548w hsa-miR-143-3p hsa-miR-548l hsa-miR-548i hsa-miR-187-3p hsa-miR-23a-3p hsa-miR-190a-5p hsa-miR-520d-3p hsa-miR-432-3p hsa-miR-578 hsa-miR-2277-3p hsa-miR-524-3p hsa-miR-23b-3p hsa-miR-216b-5p hsa-miR-372-3p hsa-miR-548b-3p
hsa-miR-103a-2-5p hsa-miR-28-3p hsa-miR-1179 hsa-miR-1183 hsa-miR-1297 hsa-miR-5590-3p hsa-miR-512-3p hsa-miR-323b-3p hsa-miR-130a-3p hsa-miR-708-3p hsa-miR-518e-3p hsa-miR-22-3p hsa-miR-29b-1-5p hsa-miR-2053 hsa-miR-513a-3p hsa-miR-3139 hsa-miR-548n hsa-miR-595 hsa-miR-532-3p hsa-miR-379-3p hsa-miR-548c-3p hsa-miR-425-5p hsa-miR-181b-3p hsa-miR-190b-5p hsa-miR-3190-5p
hsa-miR-1283 hsa-miR-590-3p hsa-miR-1238-3p hsa-miR-142-3p hsa-miR-548j-5p hsa-miR-4272 hsa-miR-29a-3p hsa-miR-200c-3p hsa-miR-559 hsa-miR-548o-3p hsa-miR-1324 hsa-miR-519a-3p hsa-miR-29b-2-5p hsa-miR-193b-3p hsa-miR-517c-3p hsa-miR-616-3p hsa-miR-29c-3p hsa-miR-10b-3p hsa-miR-542-3p hsa-miR-548t-5p hsa-miR-363-3p hsa-miR-4306 hsa-miR-26a-2-3p hsa-miR-26b-3p hsa-miR-342-3p
